Organism: Homo sapiens
Source: ChEA3 tissue library, ovary
Content: genes co-expressed with the factor in samples of this tissue

Co-expressed genes (300):
ZNF564, ZNF627, ZNF440, ZNF443, ZNF709, ZNF136, ZNF844, ZNF681, SUGT1, APPL1, ZNF816, ZNF559, ZNF100, ZNF700, ZNF254, PDIK1L, ZNF730, FRS2, PPM1A, DENND1B, CTD-2666L21.1, ZNF257, ZMYM2, MLH3, ZNF268,
ZNF845, GLRX5, COP1, ZNF800, ZNF708, ZNF124, ZNF33A, ZNF561, ZBTB44, ZNF680, CD46, PPP1R9A, ZNF266, SPAST, ZNF625-ZNF20, CLLU1, CTD-2192J16.20, ZNF322, ZNF791, CARF, SP3, TRUB1, ZNF91, MKLN1, CTD-2192J16.17,
TIA1, ADD3, RO60, RPS4XP5, PEX1, TM9SF2, ZNF253, ZNF763, VCPIP1, RNASEH2B, ZNF449, SACK1A, SLC35A5, PTAR1, CTD-2561J22.2, CTNNB1, FEM1B, ZNF678, N4BP2L2, MAN1A2, RIMBP3, ZNF37A, ZNF121, ZNF451, USP15,
TMEM135, EXOC1, MGA, MYO9A, EXOC4, ZNF354B, ZNF625, RP11-407P18.1, CMTM6, ZNF846, PIAS2, ZNF69, PLCG2, KANSL1L, SLC30A6, KLHL24, HIPK3, RIMBP3C, ZNF823, ALG10B, RP11-64D22.1, ZNF726, SYPL1, BMPR1A, VMA21,
TMEM165, GPALPP1, ZNF117, FHIP2A, NHLRC2, ZNF558, APOOP5, ZBTB41, ZNF624, ZNF813, BIRC6, METTL25, SPATA31E2P, RICTOR, OR7A11P, NRSN1, MFSD8, CAPN7, FNIP1, ZNF543, ZNF737, CAPZA2, ZNF518A, ZNF623, ABRAXAS1,
ZNF701, ZNF84, ZNF148, ZNF426, XPO1, ZNF43, MBOAT1, DDX6, RP11-437B10.1, HDGFL1, FNBP1L, SLC25A40, SLC5A3, EDEM3, ZNF433, OSBPL10, ARHGAP5, TMEM260, ZDHHC20, RP13-580B18.1, CASD1, SCAI, DUX4L4, SFT2D2, CAND1,
ZNF98, MIPEPP3, H1-2, ZNF493, KIAA0232, KDM7A, RP11-111F5.6, PATJ, RP1-7G5.5, FAM8A1, AKAP9, STX19, ZNF655, RP1-128O3.5, DPY19L4, FBXL3, ZNF107, PRH2, ZNF439, ZNF44, ICE2, ZKSCAN1, KRIT1, TRIM60P17, ZNF138,
ZNF606, SMAD2, ZMYM6, ZNF250, ZNF616, ATL2, ZNF626, VPS8, GGNBP1, RP11-9J18.1, ZNF99, AIFM1P1, PHGR1, CARNMT1, CPNE3, AC004004.2, GNL2P1, UHMK1, RP11-164A6.1, DNAJB14, THUMPD1, CMB9-14B22.1, RP11-378J18.6, ZNF337, NUP133,
CYCSP38, UBE2V2P2, STAG2, ZNF525, SLC30A9, THADA, HP1BP3, LONP2, TMEM106B, GOLM2, PTCD3, PHC3, ATM, RPL21P121, KLHDC2, OR4N4, SPG11, GAPDHP42, VPS50, PBRM1, CUL5, SCAF11, N4BP2L1, ZNF81, ZBTB10,
OXR1, PRR13P1, RP11-535N6.2, RP11-368M16.7, RINT1, RP1-138B7.4, MTND4P11, IGHVII-28-2, CYP4F9P, RP11-169D4.3, ZYG11B, NR1D2, CHCHD2P5, ZSCAN16, RP11-807E13.2, RP11-116B19.2, ZBTB1, TMEM67, RP11-123C5.5, MFN1, KDM6A, AC171558.1, RP11-43A1.1, ATG4AP1, ARPC5,
DAMA-236L13.19, RP11-68D16.1, DEFA6, NCKAP1, RP11-383G10.3, RP4-682E18.1, VN1R2, AP000275.64, OR7D1P, GUSBP1, PCMTD1, HNRNPLL, CH17-248H7.3, STXBP3, RP11-701B6.1, GMCL1, RP11-230C9.1, PRMT5P1, ZNF808, REST, DNAJC10, RP11-160N1.11, CLN5, ARFIP1, CEPT1,
RP11-432I13.5, LY6G6D, RP11-626A5.2, PNPT1P1, SESN3, RP11-680G24.1, ZNF506, ALG3P1, CHD9, NACAP6, ZNF971P, ZNF66, APOBEC1, GLYATL3, EPC1, RPL7AP65, HNMT, ZNF562, HMGB1P31, ZNF548, TMEM68, OR7D4, SSMEM1, UBE3A, C18orf32

Transcription factor: ZNF441 (zinc finger protein 441)
